malignant histiocytosis
Homo sapiens, Harmonizome dataset DISEASES Text-mining Gene-Disease Association Evidence Scores

Set type: disease
Association: gene-disease associations from automated text-mining of biomedical literature
Measurement: association by text-mining

Genes (51):
- LYZ (lysozyme)
- TNFRSF8 (TNF receptor superfamily member 8)
- ACP3 (acid phosphatase 3)
- CD68 (CD68 molecule)
- CSF1R (colony stimulating factor 1 receptor)
- PTPRC (protein tyrosine phosphatase receptor type C)
- CSDE1 (cold shock domain containing E1)
- S100A9 (S100 calcium binding protein A9)
- GUSB (glucuronidase beta)
- NCAM1 (neural cell adhesion molecule 1)
- FGR (FGR proto-oncogene, Src family tyrosine kinase)
- ITSN1 (intersectin 1)
- THY1 (Thy-1 cell surface antigen)
- FTL (ferritin light chain)
- FTH1 (ferritin heavy chain 1)
- BIN2 (bridging integrator 2)
- CEACAM6 (CEA cell adhesion molecule 6)
- CD7 (CD7 molecule)
- FGF19 (fibroblast growth factor 19)
- TFRC (transferrin receptor)
- CD4 (CD4 molecule)
- TIA1 (TIA1 cytotoxic granule associated RNA binding protein)
- LONP1 (lon peptidase 1, mitochondrial)
- ITGAX (integrin subunit alpha X)
- KITLG (KIT ligand)
- OAT (ornithine aminotransferase)
- PRDM16 (PR/SET domain 16)
- FUT4 (fucosyltransferase 4)
- CD5 (CD5 molecule)
- IVL (involucrin)
- NHERF1 (NHERF family PDZ scaffold protein 1)
- B3GAT1 (beta-1,3-glucuronyltransferase 1)
- SERPINA1 (serpin family A member 1)
- IL2RA (interleukin 2 receptor subunit alpha)
- DEK (DEK proto-oncogene)
- PGM1 (phosphoglucomutase 1)
- IL1A (interleukin 1 alpha)
- TCN2 (transcobalamin 2)
- FGFR1 (fibroblast growth factor receptor 1)
- PDGFB (platelet derived growth factor subunit B)
- CD79A (CD79a molecule)
- KRAS (KRas proto-oncogene, GTPase)
- HAVCR1 (hepatitis A virus cellular receptor 1)
- ALPG (alkaline phosphatase, germ cell)
- ALPP (alkaline phosphatase, placental)
- ALPL (alkaline phosphatase, biomineralization associated)
- HLA-A (major histocompatibility complex, class I, A)
- SERPINA4 (serpin family A member 4)
- CLDN5 (claudin 5)
- CD1C (CD1c molecule)
- WDFY2 (WD repeat and FYVE domain containing 2)
